microRNA set: regulation of microtubule anchoring at centrosome (GO:0150101)
Species: Mus musculus
Database: miEAA, GO Annotations indirect mature

microRNAs (15):
mmu-miR-344-3p, mmu-miR-466m-3p, mmu-miR-466q, mmu-miR-205-5p, mmu-miR-669c-3p, mmu-miR-466f-3p, mmu-miR-155-5p, mmu-miR-495-3p, mmu-miR-669f-3p, mmu-miR-467f, mmu-miR-709, mmu-miR-466o-3p, mmu-miR-329-3p, mmu-miR-362-3p, mmu-miR-1192
